Kinase: FGFR3 (fibroblast growth factor receptor 3)
Organism: Homo sapiens
Source: PTMsigDB
Category: kinase substrate sites curated by PhosphoSitePlus

Substrates and sites (8):
- GLO1 (glyoxalase I): Y136
- CILK1 (ciliogenesis associated kinase 1): Y15
- STAT1 (signal transducer and activator of transcription 1): Y701
- TET2 (tet methylcytosine dioxygenase 2): Y1902
- FGFR3 (fibroblast growth factor receptor 3): Y724; Y648; Y647
- RPS6KA3 (ribosomal protein S6 kinase A3): Y529; Y488
- CTNNB1 (catenin beta 1): Y142
- PTEN (phosphatase and tensin homolog): Y240
